GO term: vacuole-isolation membrane contact site
Species: Homo sapiens
Database: Gene Ontology annotations
Description: An organelle membrane contact site formed at the junction of the vacuolar membrane and the isolation membrane or phagophore in response to starvation or other stresses, leading to the formation of the autophagosome.
Identifier: GO:0120095
Synonyms: vacuole-IM contact site; vacuole-phagophore contact site
Parent terms: is a organelle membrane contact site
Aspect: cellular component
Evidence codes: IDA direct assay

Genes annotated directly (1):
- ATG16L1 (autophagy related 16 like 1): located in, IDA PMID:28890335
